# KDM1B

Organism: Homo sapiens
Source: Harmonizome dataset Pathway Commons Protein-Protein Interactions
Set type: interacting protein
Association: protein-protein associations from low-throughput or high-throughput protein-protein interaction data
Measurement: association by data aggregation

lysine (K)-specific demethylase 1B. Flavin-dependent histone demethylases, such as KDM1B, regulate histone lysine methylation, an epigenetic mark that regulates gene expression and chromatin function (Karytinos et al., 2009 [PubMed 19407342]).[supplied by OMIM, Oct 2009] (NCBI Entrez Gene Database, 221656)

Genes (30):
AHCYL2, ANAPC7, ANKHD1, ANKRD17, ASXL1, ASXL2, BAP1, CBX1, CBX3, CCNT1, EHMT2, FOXK1, FOXK2, H3C15, H3C2, HAT1, HCFC1, IPO4, IPO5, NRF1, NSD3, OGT, PAXIP1, PPM1G, PSME3,
RBBP7, SMC1A, UBC, UBE2O, WDR5

Link: http://www.ncbi.nlm.nih.gov/gene/221656
